microRNA set: GO0006790 sulfur compound metabolic process
Species: Mus musculus
Database: miEAA, miRWalk GO mature

microRNAs (5):
mmu-miR-15a-5p, mmu-miR-181a-5p, mmu-miR-301b-3p, mmu-miR-19b-3p, mmu-miR-297a-5p
